# autosomal recessive intellectual developmental disorder 38

Organism: Homo sapiens
Source: Rat Genome Database disease ontology annotations
Evidence codes: IAGP association of genotype and phenotype

An autosomal recessive intellectual developmental disorder that has material basis in homozygous mutation in the HERC2 gene on chromosome 15q13.

Genes annotated directly (1):
- HERC2 (HECT and RLD domain containing E3 ubiquitin protein ligase 2): IAGP from ClinVar; IAGP from OMIM; IAGP from ClinVar PMID:25741868; 1 more

Identifier: DOID:0081203
Synonyms: developmental delay with autism spectrum disorder and gait instability; mental retardation, autosomal recessive 38; MRT38
Parent terms: is a autosomal recessive intellectual developmental disorder
